GO term: phosphate:proton symporter activity
Species: Mus musculus
Database: Gene Ontology annotations
Description: Enables the transfer of a solute or solutes from one side of a membrane to the other according to the reaction: phosphate(out) + H+(out) = phosphate(in) + H+(in).
Identifier: GO:0015317
Synonyms: phosphate ion carrier activity; phosphate:hydrogen symporter activity
Parent terms: is a phosphate transmembrane transporter activity; is a solute:proton symporter activity
Aspect: molecular function
Evidence codes: ISS sequence or structural similarity

Genes annotated directly (1):
- Slc25a3 (solute carrier family 25 (mitochondrial carrier, phosphate carrier), member 3): enables, ISS
